# PMC4388387-pone.0122333.s005.xlsx-270 WTG up-Herbst Et Al 2014 2

Organism: Homo sapiens
Source: Enrichr library Rummagene signatures
Set type: gene sets mined from supplementary tables of open-access papers
Resource: https://rummagene.com/

Labelled up (603):
CASZ1, FAM168B, ULK4, NUDT4, OLR1, KREMEN2, PLEKHF1, ATP6V0A2, KDM5B, BTRC, WASF3, NR4A1, GORASP2, OTULINL, N4BP2, PCSK5, PRSS50, GNAI1, ASS1, DCUN1D2, RPL37, SPECC1L, PTP4A3, MEST, ZMAT5,
MPZL3, HEYL, TRMT10C, HBE1, CCDC3, SHROOM3, NPW, REM2, IGF1, RETREG1, HOXD9, PSG9, MAPDA, NELL2, SIGLEC6, RBMXL2, SNAP25, UGCG, CTH, MAP3K8, HSPA12A, H2AC8, EBF3, RAB30, CD8B2,
KIF5C, GAL3ST3, EFNB3, CACUL1, TMOD1, TPPP3, PRKAB2, DDX31, GPD1L, KRT74, DDX52, TRIB1, PSTPIP2, GPR157, CEACAM5, H2BC13, PRELID3A, NKD1, BMPR1B, NT5C3A, FILIP1L, LMAN1, CKMT2, CRACR2A, ANK2,
ECSIT, FSD1, UQCC6, PARL, MYH7B, RAMAC, KLRG2, PSG7, FOXN3, ZNF143, WDR72, H2AC7, ZNF521, NPNT, FAM169A, SFN, RABGGTB, MGST2, ZCCHC12, GTPBP8, MAFB, HOXC5, CHST11, SLC1A2, CEACAM7,
ABCB4, SIRT4, WNT5B, DBP, PLAC1, QSOX1, SLC7A8, DOCK11, RAMACL, IGFBPL1, RASGEF1A, FKBP11, PVALB, H2BC11, LGR6, SCNN1B, OR2B6, KLF7, ACSS1, CDRT4, UBXN8, MCRIP2, PRSS1, MAGED2, CDH3,
PARM1, PAG1, ABAT, ABCC8, COL4A2, METTL9, CALU, DEF8, CKAP4, CABP5, ARID3A, PALM3, ASPRV1, ARHGAP17, PAX5, TTLL7, GPER1, APOE, SGCD, CREB3L2, FAM117A, PREPL, CEP112, ARNT2, HBQ1,
GTF3C4, CDH6, MYO1D, ZAP70, SLC30A3, PLEK, GZMB, CDC50B, GFPT2, LTO1, ARL10, MAP3K7CL, TBCE, NDNF, H2AC25, NFATC3, FAM81A, PKP1, CEBPZ, SLC27A5, PROX1, GJB1, INSR, MTSS1, PHYKPL,
SLC25A36, MT3, EIF2B4, KIAA1958, IFI27L1, PEMT, RAB11FIP2, RIPOR2, EIF4B, SIRPA, ZNF385C, IRAG1, LSMEM1, HOXA11, KRT71, SLC24A4, FBXO41, NOTUM, SERPINB2, MAT2B, CDC20B, COX16, MFAP2, SOX12, NOA1,
HDHD2, AMPD3, RBM20, ASPSCR1, MPZL2, NFXL1, NUDT5, RBP7, MTNR1A, RBP1, TLR2, GJA5, FGF20, GPR155, ISM2, SLC17A9, TMEM98, TTC29, PSG8, HIBADH, SMIM11, PRUNE2, SNX25, ELL2, TRIM27,
ABLIM1, HYOU1, KIF16B, NOD2, OPN3, ID2, KDELR2, NDUFAF5, PHETA2, H1-6, ZDHHC22, SOX7, CXCR4, PDE3B, CRABP1, SP6, CD33, IMMP2L, MED23, WNT6, TFDP2, THEMIS, PRSS3, PSG1, B4GALNT3,
PRR9, SOX6, CRYBA2, RPL13A, TKTL1, TMEM132A, POLRMT, CEACAM21, WNT11, RPS28, YRDC, PDCD2, ATP6V0B, TEX19, CTR9, TAF1D, NKRF, GPCPD1, CYP27B1, PRF1, LGALSL, RPL28, DYRK4, FUT4, HERC6,
LHX6, ZSCAN5A, TEX15, ZNF286B, CRYBA4, VEPH1, RPL35A, TMEM72, MRAS, QPCT, JPH3, DLX3, OGDHL, EIF3J, UQCC1, POU6F2, RASL10B, CHRNA3, NAP1L4, PPOX, RASA4, NIM1K, VAT1L, IFI27L2, H2BC5,
H3C14, RFLNB, ZCCHC18, BAG1, CEBPA, GATA2, H3C15, FBXW8, H3C13, RALBP1, SOCS1, STRA6, SHH, TENM2, TMEM52B, RAB39B, H3C2, RASL11B, TWSG1, TIMM22, ADGRG2, ZNF22, PDP1, CREBRF, SH3BP5,
MSX2, IL10, KRT5, RECK, NSUN5, LIX1, TXNIP, EDN3, HMGCS2, CHST13, ZKSCAN2, TRIM33, FOXF2, ACP1, EPB41L4B, SLC52A3, ZSCAN5B, SHISA2, GNL1, CDK15, DBH, NATD1, ST6GALNAC6, CEBPD, NT5DC2,
FRAS1, PMP22, CDKN1A, TMEM185B, PRCP, ALK, ANKRD37, OXR1, ZSCAN5DP, ERICH1, CHN1, TSPYL2, MXI1, LGMN, PSG6, GNG2, PLEKHO1, KCTD15, PDCD4, PPP1R9A, TLL2, SPTB, MCTP1, EEF1A2, FOXA3,
TPRG1L, NEK11, MAP3K3, ZC3H8, SERPINI1, GNAL, PHLPP1, PGAP2, DEFA5, NKAIN1, PBX4, ADM, NTNG2, PAM, HEY2, FAT1, DLX2, CNBD2, KRT23, SLC16A2, DCHS1, MDK, MIMS1, RHOQ, BAMBI,
ANO4, CCR7, ZSCAN5C, ZNF286A, FZD10, PSG4, RUFY3, EML5, TOR1AIP2, TM9SF4, LMF1, TRIM11, NSUN5P2, NLK, GNPNAT1, PDLIM3, LAPTM4B, PODXL2, PGD, PLPPR4, MFSD2A, DNAJC18, PDE4D, FOXQ1, LYPD1,
DKK1, RSU1, DDHD2, TMEM242, S100A14, NUP58, RBM19, RASA4B, IRX5, SLC1A3, LAMC3, TREM2, TRPM6, DNMT3A, SLC25A52, KL, RCHY1, ARHGAP8, UNC5CL, NT5C3B, MAPT, SLC30A2, BRMS1L, ETV3, COX19,
ICAM2, DIPK1B, UBFD1, NTRK2, TNFRSF9, PLTP, IFI27, APOC1, PARP11, KIF1A, MTURN, GID4, DNAJC12, MEX3B, KANK4, CRMP1, TMEM164, KCNA6, MAFG, SOBP, ACVR2B, VLDLR, PDZRN3, SPIDR, CLCN2,
ITGA9, TLE3, CDX2, ADAMTS8, CD8B, SCARB1, GZMA, TSPAN12, MPP7, TNFRSF11B, HLA-DQB1, P2RX5, LY6G6D, RAB42, JMY, SCARB2, TLCD5, GZMH, STAU1, B3GALNT2, SLC25A51, DACT1, CDKL3, PACC1, PHKA1,
IGSF21, POLR1D, SHOC1, PKIG, SLC46A1, KITLG, CEACAM6, PCOLCE2, GPR107, CELF5, RTP3, USP49, LMO2, FGF3, HTRA1, ATP8B2, TREML4, RAB11FIP1, GALNT18, RSL24D1, HUNK, SAP18, VMO1, GREB1L, MXRA7,
SLC13A3, MAF, ZRANB1, ACSL6, ZNF853, RIPK2, RWDD4, RPP40, UGDH, RYR1, CLEC16A, ISG20, KIZ, MRNIP, POR, SINHCAF, GPX5, HYAL1, LARGE2, CYP2U1, SGPL1, H2AC4, GABRA3, CGREF1, CCR3,
MUC16, CAMSAP1, HLA-DQB2, CDK8, LCOR, AKIRIN2, WIPI2, RILPL1, PSG3, WBP1L, MGAT4A, NXF1, URGCP, DFFB, CHST3, L3MBTL1, DLL3, NKD2, KCTD2, MAP6, F10, SKAP1, CEACAM1, CEMIP2, CCDC40,
HNRNPLL, FAM53C, ASIC1, MYO3B, SLC25A4, RUNX1, TMEM33, PRSS3P2, NTM, BLVRA, RHOB, NXPH3, WLS, PRSS2, PDHX, ZHX1, TPD52L1, N4BP2L2, FUT1, IL17D, CDK7, PTPRZ1, S100A3, ASB1, KDM7A,
EPB41L5, GXYLT2, TMEM45B

Study: PMC4388387
